# ZNF670 (zinc finger protein 670)

Organism: Homo sapiens
Source: ChEA3 tissue library, cervix
Content: genes co-expressed with the factor in samples of this tissue

Co-expressed genes (300):
CLTRN, RBM11, VEGFC, IFIT5, SDC4, CXCL1, CYP2J2, LCE3E, ZP4, PMAIP1, IL1A, IFI44, BMAL2, FAM110C, LNX2, PCNPP3, AC097711.1, TDRD7, RIGI, TEX30, IRF6, IFIT1, RP11-402P6.12, B4GALT5, RGS20,
OASL, IFIT3, CMPK2, SERPINA6, ZBED2, DDX60, DTX3L, IFIH1, C18orf54, BEX1, GMNC, ZNF878, IFIT2, SNAI2, PI4K2B, TFPI2, HSF2BP, RP11-193H5.2, INHBA, RPSAP52, FGF5, GPR180, DCK, ARL6, GPR87,
ADGRF4, RMI1, EFNB2, BTC, PPP4R4, NR1H4, PARP9, HERC6, CYP24A1, SH2D5, CYCSP39, C1orf116, RP11-83M16.3, SQOR, COL22A1, C14orf39, ITGB6, RNF19B, IFNL1, RPL7AP28, GPR19, SOX30, BNC1, RPS17P11, TGFA,
ALKBH8, INSYN2B, MAJIN, EXOC5, S100A2, TBX18, MSANTD3, RP11-85G20.2, CGB8, NET1, CTB-60B18.15, RP11-478C6.6, ELK3, BIK, CPNE4, USP18, UAP1, TSPAN16, MAP4K4, STEAP1, HSPE1P3, ARB2BP, B3GNT2, ELAVL2, CGB2,
IL36G, ALOXE3, BMS1P15, HSPE1-MOB4, BNIP3P4, ARL14, PTBP3, STEAP1B, WIF1, DCBLD2, OR2W3, FDX1P1, GS1-44D20.1, ARG2, SLFN5, MSMB, UBAP1, PLPPR5, LAMA3, UBA6, IFNL2, ELOVL4, GINS1, STK24P1, RP11-1070B7.2,
LAMC2, NRCAM, CXorf49, CXorf49B, RPS26P4, RBM46, TNFAIP3, PFN2, BMS1P13, NAA20, SCOC, NEDD1, RAB38, CXCL11, ZNF204P, FAM3C2P, PPP1R14C, RSPO4, MATN3, HMGN2P31, SERPINA5, GALNT3, EVA1A, XIRP2, FAM3C,
HMGB1, RNASE7, CDC42, F3, LIG4, STAT1, SELENOT, SMARCA5, NDFIP2, CLDN12, AD000091.3, ZNF726, MRGPRX3, RP11-312J18.5, PPIAP9, IFNL3, ABCA11P, KDF1, CD2AP, FOXD1, VEZT, ZNF697, NEK2P4, HNRNPA1P8, RPL29P19,
GSTCD, WNT9A, MLF1, NAA50, BEX2, THSD7B, B3GNT5, PALM2AKAP2, HOXA2, PCNP, FGFBP1, S100A14, RP11-402P6.13, PREP, FLRT3, EIF2AK2, KRTAP2-3, STK17A, AP3S1, DENR, FGD6, ALDH1A3, PTPRZ1, KRT16P4, CDH3,
RP11-1378G18.1, IGKV1OR-2, TRNP1, CXCL3, ACTR10, CORO1C, KCNQ5, ZNF625-ZNF20, SLC26A7, SERPINB5, CGGBP1, CTD-2021K4.1, MED30, CTSV, IFT52, HERC5, RP11-196I18.3, DUSP10, MOB3B, ARSI, ESM1, MBOAT2, SERPINB7, LRRC8C, EEF1A1P1,
METAP1, DEPDC1B, COPS8, C7orf57, ANKRD20A10P, YWHAE, BLZF1, CDC50B, RAP1GDS1, ZNF518B, SORCS3, SPIN1, ACTBL2, ERH, CTC-454I21.3, FHOD3, SLFN13, ALCAM, YWHAZ, HERC3, GNPNAT1, LYPLA1, CDHR1, NPFFR2, ZNF730,
RAG1, AC087762.1, TUBAL3, EEF1A1P27, BNIP3P17, RBBP8, HNRNPA1P63, AC079776.4, NUP54, ZNF732, SNX6, UBE2K, IFNK, TMA16P1, RP11-423H2.1, SLC66A1LP, ENOPH1, N4BP1, MAGEE1, CAV2, QRFPR, MX1, TNFRSF6B, PTMA, TP63,
ARMC10P1, PTHLH, SERPINB2, GBP7, MELK, PTGES3, FASTKD2, KLF7, CGB7, GJB2, GABRA5, TMCC3, CALM2P4, APCDD1L, CASP3, BTBD10, PLEKHF2, NHLRC1, FBXL21P, TOPORS, SRP54, PNLIPRP3, EMB, CDK15, UBE2D3
